Dandy-Walker Syndrome
Homo sapiens, Enrichr library DisGeNET

Set type: genes associated with a disease
Resource: https://www.disgenet.org

Genes (79):
AP1S2, ARID1A, ARID1B, ARID2, ASXL1, ATP6V0A2, ATP6V1A, ATP6V1E1, B3GALNT2, B4GALT1, B4GAT1, BLTP1, BUB1, BUB1B, BUB3, CCDC22, CDKN1C, CEP290, CEP57, COL4A1, CRPPA, DAG1, DHCR7, DPH1, EBP,
EVC, EVC2, FGF17, FGFR1, FKRP, FKTN, FLVCR2, FOXC1, FTO, GJB2, GLI3, H19, H19-ICR, HYLS1, IGF2, KCNQ1, KCNQ1OT1, KIF7, LAMC1, LARGE1, MAGED2, MKS1, MMRN1, NID1, NPHP3,
NSD1, PHGDH, PIEZO2, PLG, POMGNT1, POMGNT2, POMK, POMT1, POMT2, PPP1CB, PSAT1, RNF113A, RXYLT1, SIL1, SMARCA4, SMARCB1, SMARCE1, SMG9, SOX11, SUFU, TMEM237, TMEM47, TRIP13, WASHC5, ZIC1,
ZIC2, ZIC4, ZIC5, ZNF423
